Organism: Homo sapiens
Source: DGIdb

Targets (81):
- LRRK2 (leucine rich repeat kinase 2): DTC
- NEK4 (NIMA related kinase 4): DTC
- TSSK1B (testis specific serine kinase 1B): DTC
- SRC (SRC proto-oncogene, non-receptor tyrosine kinase): DTC
- CDK1 (cyclin dependent kinase 1): DTC
- PRKD3 (protein kinase D3): DTC
- KDR (kinase insert domain receptor): DTC
- PLK3 (polo like kinase 3): DTC
- PRKD2 (protein kinase D2): DTC
- EPHA2 (EPH receptor A2): DTC
- BLK (BLK proto-oncogene, Src family tyrosine kinase): DTC
- BTK (Bruton tyrosine kinase): DTC
- FGFR1 (fibroblast growth factor receptor 1): DTC
- SIK2 (salt inducible kinase 2): DTC
- PLK4 (polo like kinase 4): DTC
- FLT1 (fms related receptor tyrosine kinase 1): DTC
- MAP3K10 (mitogen-activated protein kinase kinase kinase 10): DTC
- TNK2 (tyrosine kinase non receptor 2): DTC
- MAPK10 (mitogen-activated protein kinase 10): DTC
- ITK (IL2 inducible T cell kinase): DTC
- MKNK2 (MAPK interacting serine/threonine kinase 2): DTC
- TYK2 (tyrosine kinase 2): DTC
- MET (MET proto-oncogene, receptor tyrosine kinase): DTC
- STK17A (serine/threonine kinase 17a): DTC
- CAMK2G (calcium/calmodulin dependent protein kinase II gamma): DTC
- MAPK9 (mitogen-activated protein kinase 9): DTC
- NEK2 (NIMA related kinase 2): DTC
- SYK (spleen associated tyrosine kinase): inhibitor; ChEMBL, DTC, GuideToPharmacology, TTD
- PDGFRA (platelet derived growth factor receptor alpha): DTC
- HIPK2 (homeodomain interacting protein kinase 2): DTC
- PTK6 (protein tyrosine kinase 6): DTC
- PRKACA (protein kinase cAMP-activated catalytic subunit alpha): DTC
- MAPK12 (mitogen-activated protein kinase 12): DTC
- EGFR (epidermal growth factor receptor): DTC
- INSR (insulin receptor): DTC
- NTRK2 (neurotrophic receptor tyrosine kinase 2): DTC
- ALK (ALK receptor tyrosine kinase): DTC
- RPS6KB1 (ribosomal protein S6 kinase B1): DTC
- ROS1 (ROS proto-oncogene 1, receptor tyrosine kinase): DTC
- PDPK1 (3-phosphoinositide dependent protein kinase 1): DTC
- AURKA (aurora kinase A): DTC
- CLK4 (CDC like kinase 4): DTC
- CDK5 (cyclin dependent kinase 5): DTC
- RET (ret proto-oncogene): inhibitor; DTC, GuideToPharmacology, TTD
- GSK3A (glycogen synthase kinase 3 alpha): DTC
- DYRK4 (dual specificity tyrosine phosphorylation regulated kinase 4): DTC
- PRKCG (protein kinase C gamma): DTC
- FLT3 (fms related receptor tyrosine kinase 3): DTC, JAX-CKB
- CDK2 (cyclin dependent kinase 2): DTC
- LYN (LYN proto-oncogene, Src family tyrosine kinase): DTC
- MARK4 (microtubule affinity regulating kinase 4): DTC
- LCK (LCK proto-oncogene, Src family tyrosine kinase): DTC
- FGFR3 (fibroblast growth factor receptor 3): DTC
- IRAK4 (interleukin 1 receptor associated kinase 4): DTC
- MARK3 (microtubule affinity regulating kinase 3): DTC
- IGF1R (insulin like growth factor 1 receptor): DTC
- CHEK1 (checkpoint kinase 1): DTC
- PIM3 (Pim-3 proto-oncogene, serine/threonine kinase): DTC
- ERBB2 (erb-b2 receptor tyrosine kinase 2): DTC
- CSNK2A1 (casein kinase 2 alpha 1): DTC
- PDGFRB (platelet derived growth factor receptor beta): DTC
- FER (FER tyrosine kinase): DTC
- JAK3 (Janus kinase 3): DTC
- DAPK3 (death associated protein kinase 3): DTC
- PTK2 (protein tyrosine kinase 2): DTC
- NTRK3 (neurotrophic receptor tyrosine kinase 3): DTC
- HCK (HCK proto-oncogene, Src family tyrosine kinase): DTC
- TAOK1 (TAO kinase 1): DTC
- ERBB4 (erb-b2 receptor tyrosine kinase 4): DTC
- PAK1 (p21 (RAC1) activated kinase 1): DTC
- FYN (FYN proto-oncogene, Src family tyrosine kinase): DTC
- MAPK8 (mitogen-activated protein kinase 8): DTC
- YES1 (YES proto-oncogene 1, Src family tyrosine kinase): DTC
- TBK1 (TANK binding kinase 1): DTC
- PAK4 (p21 (RAC1) activated kinase 4): DTC
- IKBKE (inhibitor of nuclear factor kappa B kinase subunit epsilon): DTC
- CDC7 (cell division cycle 7): DTC
- SLK (STE20 like kinase): DTC
- MAPK13 (mitogen-activated protein kinase 13): DTC
- FRK (fyn related Src family tyrosine kinase): DTC
- IRAK1 (interleukin 1 receptor associated kinase 1): DTC

Compound: TAMATINIB
